# Salivary Gland-acinar Cell Of Salivary Gland

Organism: Homo sapiens
Source: Enrichr library Tabula Sapiens
Set type: marker genes of a cell type
Resource: https://tabula-sapiens-portal.ds.czbiohub.org/

Genes (100):
ACTG1, AZGP1, BPIFA2, CA6, DEFB1, EEF1A1, EIF1, FDCSP, FTH1, FTL, HSP90AA1, HTN1, HTN3, JUN, KRT19, KRT7, LCN2, LTF, LYZ, MGP, MT-ATP6, MT-CO1, MT-CO2, MT-CO3, MT-CYB,
MT-ND1, MT-ND2, MT-ND3, MT-ND4, MUC7, PIGR, PRB3, PRB4, PRH1, PTMA, RACK1, RPL10A, RPL11, RPL12, RPL13A, RPL14, RPL15, RPL18, RPL18A, RPL19, RPL21, RPL28, RPL29, RPL3, RPL30,
RPL32, RPL34, RPL35, RPL35A, RPL36, RPL37, RPL37A, RPL39, RPL41, RPL5, RPL6, RPL7A, RPL8, RPL9, RPLP0, RPLP1, RPLP2, RPS11, RPS13, RPS14, RPS15, RPS15A, RPS16, RPS18, RPS19,
RPS2, RPS20, RPS21, RPS23, RPS24, RPS27, RPS27A, RPS28, RPS29, RPS3, RPS3A, RPS4X, RPS5, RPS6, RPS8, RPS9, RPSA, SLPI, SMR3B, STATH, TMSB4X, TPT1, UBA52, WFDC2, ZG16B
